ASIC4 (Homo sapiens): relations recorded in curated interaction databases

ASIC4 interacts with ABCA3 (IntAct/BioGRID) [PMID 28514442, 33961781]; ADAM10 (BioGRID) [PMID 33961781]; ADCY3 (IntAct/BioGRID) [PMID 28514442, 33961781]; ADGRF1 (BioGRID) [PMID 33961781]; ALG12 (IntAct/BioGRID) [PMID 28514442, 33961781]; ALG9 (IntAct/BioGRID) [PMID 28514442, 33961781]; APBB2 (IntAct) [PMID 32814053]; ARL8B (BioGRID) [PMID 33961781]; ASIC1 (BioGRID) [PMID 33961781]; ATF2 (BIND) [PMID 15546613]; ATP13A1 (BioGRID) [PMID 33961781]; ATP2A3 (IntAct/BioGRID) [PMID 28514442, 33961781]; ATP2B2 (BioGRID) [PMID 33961781]; ATXN1 (IntAct) [PMID 32814053]; ATXN3 (IntAct) [PMID 32814053]; B3GNT2 (BioGRID) [PMID 33961781]; BAG6 (IntAct) [PMID 32814053]; BSCL2 (IntAct/BioGRID) [PMID 28514442, 33961781]; CADM4 (BioGRID) [PMID 33961781]; CCDC47 (BioGRID) [PMID 33961781]; CFTR (IntAct) [PMID 35156780]; CHID1 (BioGRID) [PMID 33961781]; CHST10 (IntAct/BioGRID) [PMID 28514442, 33961781]; CISD2 (IntAct/BioGRID) [PMID 28514442, 33961781]; CLPTM1 (IntAct/BioGRID) [PMID 28514442, 33961781].
ASIC4 interacts with CLSTN1 (BioGRID) [PMID 33961781]; CLSTN3 (BioGRID) [PMID 33961781]; CNNM1 (IntAct/BioGRID) [PMID 28514442, 33961781]; CNNM2 (BioGRID) [PMID 33961781]; CNNM3 (BioGRID) [PMID 33961781]; CNTNAP3 (BioGRID) [PMID 33961781]; CNTNAP3B (BioGRID) [PMID 33961781]; COMMD2 (BioGRID) [PMID 33961781]; COMMD3 (BioGRID) [PMID 33961781]; CTNNB1 (BIND) [PMID 15735679]; CYB5D2 (BioGRID) [PMID 33961781]; DDX39A (BioGRID) [PMID 32393512]; DGCR2 (BioGRID) [PMID 33961781]; DIPK1A (IntAct/BioGRID) [PMID 28514442, 33961781]; DNAJC16 (BioGRID) [PMID 33961781]; DNALI1 (IntAct) [PMID 32814053]; DNM2 (IntAct) [PMID 32814053]; E2F1 (BIND) [PMID 11799067, 15619620]; E2F3 (BIND) [PMID 11799067]; E2F4 (BIND) [PMID 11799067, 15525513, 15782160]; EIF2AK3 (IntAct/BioGRID) [PMID 28514442, 33961781]; EIF2S3 (IntAct) [PMID 32814053]; ENTPD2 (BioGRID) [PMID 33961781]; ENTPD6 (BioGRID) [PMID 33961781]; ERGIC2 (BioGRID) [PMID 33961781].
ASIC4 interacts with ERLEC1 (BioGRID) [PMID 33961781]; ERN1 (IntAct/BioGRID) [PMID 32814053, 33961781]; ESR1 (BIND) [PMID 15345050]; FAM131B (BioGRID) [PMID 28514442, 33961781]; FAM210A (BioGRID) [PMID 33961781]; FBXO2 (IntAct/BioGRID) [PMID 28514442, 33961781]; FGFR3 (IntAct) [PMID 32814053]; FKBP1A (IntAct) [PMID 32814053]; FLI1 (BIND) [PMID 16007217]; FOXO3 (BIND) [PMID 15688014]; FUT10 (BioGRID) [PMID 33961781]; GABRB3 (IntAct/BioGRID) [PMID 28514442]; GALNT12 (BioGRID) [PMID 33961781]; GALNT14 (BioGRID) [PMID 33961781]; GFAP (IntAct) [PMID 32814053]; GGT7 (BioGRID) [PMID 33961781]; GLB1L2 (IntAct/BioGRID) [PMID 28514442, 33961781]; GLRB (IntAct/BioGRID) [PMID 28514442, 33961781]; GRIN2C (IntAct) [PMID 32814053]; GRN (IntAct) [PMID 32814053]; GSN (IntAct) [PMID 32814053]; HFE (BioGRID) [PMID 33961781]; HGSNAT (BioGRID) [PMID 33961781]; HIF1A (BIND) [PMID 15780936]; HLA-A (BioGRID) [PMID 33961781].
ASIC4 interacts with HLA-B (IntAct/BioGRID) [PMID 28514442, 33961781]; HLA-C (IntAct/BioGRID) [PMID 28514442, 33961781]; HLA-DQB1 (BioGRID) [PMID 33961781]; HLA-DRB1 (BioGRID) [PMID 33961781]; HLA-DRB3 (BioGRID) [PMID 33961781]; HLA-F (BioGRID) [PMID 33961781]; HMOX2 (BioGRID) [PMID 33961781]; HSPA14 (IntAct/BioGRID) [PMID 28514442, 33961781]; HSPA2 (IntAct) [PMID 32814053]; HSPB1 (IntAct) [PMID 32814053]; HTRA2 (IntAct) [PMID 32814053]; HTT (IntAct) [PMID 32814053]; HYAL2 (BioGRID) [PMID 33961781]; ITGA2 (BioGRID) [PMID 33961781]; ITGA6 (BioGRID) [PMID 33961781]; ITGA7 (BioGRID) [PMID 33961781]; ITGB5 (BioGRID) [PMID 33961781]; ITPRIP (IntAct/BioGRID) [PMID 28514442, 33961781]; JAG2 (BioGRID) [PMID 33961781]; JUN (BIND) [PMID 15546613]; KIF1B (IntAct) [PMID 32814053]; KLF11 (IntAct) [PMID 32814053]; LMAN2L (BioGRID) [PMID 33961781]; LRP12 (IntAct/BioGRID) [PMID 28514442, 33961781]; LSR (IntAct/BioGRID) [PMID 28514442, 33961781].
ASIC4 interacts with MAN2A2 (BioGRID) [PMID 33961781]; MANEAL (IntAct/BioGRID) [PMID 28514442, 33961781]; MAP2K3 (BioGRID) [PMID 33961781]; MBD1 (BIND) [PMID 14633992]; MBD2 (BIND) [PMID 14633992]; MBD3 (BIND) [PMID 14633992]; MECP2 (BIND) [PMID 14633992]; MET (BioGRID) [PMID 33961781]; METRNL (BioGRID) [PMID 33961781]; MR1 (BioGRID) [PMID 33961781]; MST1R (BioGRID) [PMID 33961781]; MT-ND5 (BioGRID) [PMID 33961781]; MYC (BIND) [PMID 15780936]; NDUFV2 (IntAct) [PMID 32814053]; NETO2 (IntAct/BioGRID) [PMID 28514442, 33961781]; NFXL1 (BioGRID) [PMID 33961781]; NGLY1 (BioGRID) [PMID 33961781]; NLGN2 (BioGRID) [PMID 33961781]; NOMO1 (BioGRID) [PMID 33961781]; NOS3 (IntAct) [PMID 32814053]; NUP58 (IntAct) [PMID 32814053]; OAF (BioGRID) [PMID 33961781]; ODR4 (BioGRID) [PMID 33961781]; OSBPL8 (IntAct/BioGRID) [PMID 28514442, 33961781]; OTX2 (IntAct/BioGRID) [PMID 32296183].
ASIC4 interacts with PACC1 (IntAct/BioGRID) [PMID 28514442, 33961781]; PDZD8 (IntAct/BioGRID) [PMID 28514442]; PGAP6 (IntAct/BioGRID) [PMID 28514442, 33961781]; PHYH (IntAct) [PMID 32814053]; PIGT (BioGRID) [PMID 33961781]; PLXNA3 (BioGRID) [PMID 33961781]; PLXNB2 (BioGRID) [PMID 33961781]; POLR2A (BIND) [PMID 15899964]; POMGNT1 (IntAct/BioGRID) [PMID 28514442, 33961781]; POMT2 (IntAct/BioGRID) [PMID 28514442, 33961781]; PON2 (BioGRID) [PMID 33961781]; PON3 (BioGRID) [PMID 33961781]; PRF1 (BioGRID) [PMID 33961781]; PRPS1 (IntAct) [PMID 32814053]; PTDSS2 (BioGRID) [PMID 33961781]; PTPRU (BioGRID) [PMID 33961781]; PVR (BioGRID) [PMID 33961781]; RBL2 (BIND) [PMID 15525513]; RLIM (BioGRID) [PMID 33961781]; RNF11 (IntAct) [PMID 32814053]; ROR2 (BioGRID) [PMID 33961781]; SARS1 (IntAct) [PMID 32814053]; SCARB1 (BioGRID) [PMID 33961781]; SCNN1A (BioGRID) [PMID 33961781]; SEL1L (BioGRID) [PMID 33961781].
ASIC4 interacts with SEMA4G (BioGRID) [PMID 33961781]; SEMA6B (BioGRID) [PMID 33961781]; SGPP1 (IntAct/BioGRID) [PMID 28514442, 33961781]; SKP1 (BioGRID) [PMID 33961781]; SLC25A19 (BioGRID) [PMID 33961781]; SP1 (BIND) [PMID 15780936]; SPRED1 (IntAct) [PMID 32814053]; ST14 (BioGRID) [PMID 33961781]; TAF1 (BIND) [PMID 15899964, 15988478]; TAPBP (BioGRID) [PMID 33961781]; TARDBP (IntAct) [PMID 32814053]; TCTN2 (BioGRID) [PMID 33961781]; TMBIM6 (IntAct/BioGRID) [PMID 28514442]; TMEM106B (BioGRID) [PMID 33961781]; TMEM106C (BioGRID) [PMID 33961781]; TMEM131L (BioGRID) [PMID 33961781]; TMEM132A (BioGRID) [PMID 33961781]; TMEM231 (IntAct/BioGRID) [PMID 28514442, 33961781]; TMEM30A (BioGRID) [PMID 33961781]; TMEM67 (BioGRID) [PMID 33961781]; TMPPE (IntAct/BioGRID) [PMID 28514442]; TMX2 (IntAct/BioGRID) [PMID 28514442, 33961781]; TNFSF9 (BioGRID) [PMID 33961781]; TOR1A (IntAct) [PMID 32814053]; TP53 (BIND) [PMID 15780936, 16009130].
ASIC4 interacts with TRMT44 (BioGRID) [PMID 33961781]; TSPAN6 (IntAct/BioGRID) [PMID 28514442, 33961781]; TXNDC15 (IntAct/BioGRID) [PMID 28514442, 33961781]; UFSP2 (IntAct/BioGRID) [PMID 28514442, 33961781]; UPK3BL1 (IntAct/BioGRID) [PMID 28514442, 33961781]; WDR48 (BioGRID) [PMID 33961781]; WFS1 (IntAct) [PMID 32814053]; ZDHHC17 (IntAct/BioGRID) [PMID 24705354].